Gene set: mrna transport
Species: Homo sapiens
Database: Harmonizome dataset GO Biological Process Annotations 2015
Description: The directed movement of mRNA, messenger ribonucleic acid, into, out of or within a cell, or between cells, by means of some agent such as a transporter or pore. (Gene Ontology, GO_0051028)
Link: http://amigo.geneontology.org/amigo/term/GO:0051028
Set type: biological process

Genes (120):
EIF5A2, CPSF2, EIF4A3, ENY2, NDC1, SRSF2, NXF5, TPR, SEC13, CASC3, HNRNPA1, SRSF9, DDX25, DDX19B, DHX38, NUP58, NXT2, RANBP2, DDX19A, HNRNPA1L2, NCBP2, XPO1, LRPPRC, MYO1C, NCBP1,
NUP62, THOC6, THOC5, NUP93, NXF1, IWS1, CPSF1, RNPS1, IGF2BP1, SRSF4, THOC2, SRSF7, UPF1, SRSF5, TNKS, POLR2D, QKI, BUD13, SMG6, MVP, POLDIP3, NUP160, CDC40, EIF5AL1, THOC1,
SRSF1, UPF3B, ZC3H3, NUP188, ZC3H11A, SARNP, SRRM1, ALYREF, NUP43, MAGOH, UPF2, AHCTF1, AGFG1, RBM8A, G3BP2, UPF3A, SMG1, SRSF3, NUP37, SMG5, NUP35, SENP2, NUP155, MCM3AP, RAE1,
HHEX, POM121, NUP88, SUPT6H, NUP214, SRSF10, MAGOHB, PABPN1, NUP98, DDX39B, SEH1L, NXF3, NUP50, ALKBH5, FMR1, THOC7, CHTOP, U2AF2, EIF4E, SLBP, THOC3, NUP153, CPSF3, EIF5A, NUP133,
XPO7, NUP210, NUP107, FYTTD1, DDX39A, MX2, SMG7, NUP42, SRSF6, RANBP17, KHSRP, IGF2BP2, NUP54, IGF2BP3, SRSF11, NUP85, GLE1, NUP205, AAAS, KIF5C
